# Zfp280b (zinc finger protein 280B)

Organism: Mus musculus
Source: RegNetwork

Targets (1):
- Slc5a4a (solute carrier family 5, member 4a)
